Phenotype: High myopia
Species: Homo sapiens
Database: Human Phenotype Ontology gene annotations
Description: A severe form of myopia with greater than -6.00 diopters.
Identifier: HP:0011003
Synonyms: Severe myopia; Severe myopia (> -6.00 diopters); Severe near sightedness; Severely close sighted; Severely near sighted
Parent terms: is a Myopia

Genes with this phenotype in their diseases (110):
- ACBD6 (acyl-CoA binding domain containing 6): neurodevelopmental disorder with progressive movement abnormalities (OMIM:620785, 3/45)
- ADAMTS10 (ADAM metallopeptidase with thrombospondin type 1 motif 10): Weill-Marchesani syndrome 1 (OMIM:277600, 6/6); Weill-Marchesani syndrome (ORPHA:3449, very frequent)
- ADAMTS17 (ADAM metallopeptidase with thrombospondin type 1 motif 17): Weill-Marchesani 4 syndrome, recessive (OMIM:613195, 7/7); Weill-Marchesani syndrome (ORPHA:3449, very frequent)
- ADAMTSL4 (ADAMTS like 4): ectopia lentis et pupillae (OMIM:225200, 2/10)
- AMOTL1 (angiomotin like 1): craniofaciocardiohepatic syndrome (OMIM:621192, 1/1)
- ARR3 (arrestin 3): myopia 26, X-linked, female-limited (OMIM:301010, 15/15)
- ASPH (aspartate beta-hydroxylase): facial dysmorphism-lens dislocation-anterior segment abnormalities-spontaneous filtering blebs syndrome (OMIM:601552, 2/4)
- ASXL1 (ASXL transcriptional regulator 1): Bohring-Opitz syndrome (ORPHA:97297, occasional)
- ATP6V0A2 (ATPase H+ transporting V0 subunit a2): Wrinkly skin syndrome (ORPHA:2834, very frequent); Autosomal recessive cutis laxa type 2, classic type (ORPHA:357074, very frequent)
- ATP6V1A (ATPase H+ transporting V1 subunit A): Autosomal recessive cutis laxa type 2, classic type (ORPHA:357074, very frequent)
- ATP6V1E1 (ATPase H+ transporting V1 subunit E1): Autosomal recessive cutis laxa type 2, classic type (ORPHA:357074, very frequent)
- B4GALT1 (beta-1,4-galactosyltransferase 1): B4GALT1-CDG (ORPHA:79332, occasional)
- BAP1 (BRCA1 associated deubiquitinase 1): Kury-Isidor syndrome (OMIM:619762, 1/11)
- BLOC1S3 (biogenesis of lysosomal organelles complex 1 subunit 3): Hermansky-Pudlak syndrome 8 (OMIM:614077, 1/6)
- CCNQ (cyclin Q): syndactyly-telecanthus-anogenital and renal malformations syndrome (OMIM:300707, 1/6)
- CFAP20 (cilia and flagella associated protein 20): retinitis pigmentosa 107 (OMIM:621587, 1/1)
- CLN3 (CLN3 lysosomal/endosomal transmembrane protein, battenin): retinitis pigmentosa 101 (OMIM:621548, 3/13)
- CNGB3 (cyclic nucleotide gated channel subunit beta 3): achromatopsia 3 (OMIM:262300)
- COL11A1 (collagen type XI alpha 1 chain): Stickler syndrome type 2 (OMIM:604841, 7/7); Autosomal dominant myopia-midfacial retrusion-sensorineural hearing loss-rhizomelic dysplasia syndrome (ORPHA:440354, frequent)
- COL11A2 (collagen type XI alpha 2 chain): Autosomal recessive otospondylomegaepiphyseal dysplasia (ORPHA:1427)
- COL18A1 (collagen type XVIII alpha 1 chain): Knobloch syndrome 1 (OMIM:267750, 30/31)
- COL2A1 (collagen type II alpha 1 chain): spondyloperipheral dysplasia (OMIM:271700, 1/1); Kniest dysplasia (ORPHA:485, very frequent)
- COL9A1 (collagen type IX alpha 1 chain): Stickler syndrome, type 4 (OMIM:614134); Autosomal recessive Stickler syndrome (ORPHA:250984, very frequent)
- COL9A2 (collagen type IX alpha 2 chain): Stickler syndrome, type 5 (OMIM:614284, 8/8); Autosomal recessive Stickler syndrome (ORPHA:250984, very frequent)
- COL9A3 (collagen type IX alpha 3 chain): Stickler syndrome, type 6 (OMIM:620022, 2/3); Autosomal recessive Stickler syndrome (ORPHA:250984, very frequent)
- COX7B (cytochrome c oxidase subunit 7B): linear skin defects with multiple congenital anomalies 1 (OMIM:309801, 1/11)
- CPSF1 (cleavage and polyadenylation specific factor 1): myopia 27 (OMIM:618827, 7/8)
- CRIPT (CXXC repeat containing interactor of PDZ3 domain): Rothmund-Thomson syndrome type 3 (OMIM:615789)
- CYP1B1 (cytochrome P450 family 1 subfamily B member 1): Juvenile glaucoma (ORPHA:98977, occasional)
- CYP4V2 (cytochrome P450 family 4 subfamily V member 2): Bietti crystalline corneoretinal dystrophy (OMIM:210370, occasional)
- DAG1 (dystroglycan 1): Muscle-eye-brain disease with bilateral multicystic leucodystrophy (ORPHA:370997, occasional); muscular dystrophy-dystroglycanopathy (congenital with brain and eye anomalies), type A9 (OMIM:616538, 1/2)
- DOHH (deoxyhypusine hydroxylase): neurodevelopmental disorder with microcephaly, cerebral atrophy, and visual impairment (OMIM:620066, 1/5)
- DOT1L (DOT1 like histone lysine methyltransferase): Nil-Deshwar neurodevelopmental syndrome (OMIM:621265, 1/9)
- DPH5 (diphthamide biosynthesis 5): neurodevelopmental disorder with short stature, prominent forehead, and feeding difficulties (OMIM:620070, 1/5)
- EFEMP1 (EGF-like fibulin extracellular matrix protein 1): cutis laxa, autosomal recessive, type 1d (OMIM:620780, 3/4); Juvenile glaucoma (ORPHA:98977, occasional)
- EFL1 (elongation factor like GTPase 1): Shwachman-Diamond syndrome 2 (OMIM:617941, 2/6)
- ELOVL4 (ELOVL fatty acid elongase 4): ichthyosis, spastic quadriplegia, and impaired intellectual development (OMIM:614457, 1/2)
- ERBB3 (erb-b2 receptor tyrosine kinase 3): lethal congenital contracture syndrome 2 (OMIM:607598)
- EXOSC2 (exosome component 2): retinitis pigmentosa-hearing loss-premature aging-short stature-facial dysmorphism syndrome (OMIM:617763, 1/3)
- FBN1 (fibrillin 1): Neonatal Marfan syndrome (ORPHA:284979, very frequent); progeroid and marfanoid aspect-lipodystrophy syndrome (OMIM:616914, 1/1); Weill-Marchesani syndrome 2, dominant (OMIM:608328, 11/11); 1 more
- FBXO11 (F-box protein 11): intellectual developmental disorder with dysmorphic facies and behavioral abnormalities (OMIM:618089, 1/20)
- FEM1B (fem-1 homolog B): neurodevelopmental disorder with behavioral, ear, and skeletal abnormalities (OMIM:621263, 1/1)
- FGFR3 (fibroblast growth factor receptor 3): severe achondroplasia-developmental delay-acanthosis nigricans syndrome (OMIM:616482, 1/4)
- FSD1L (fibronectin type III and SPRY domain containing 1 like): Retinitis pigmentosa 109 (OMIM:621656, 1/1)
- FZD5 (frizzled class receptor 5): microphthalmia/coloboma 11 (OMIM:620731, 5/15)
- GLRA2 (glycine receptor alpha 2): intellectual developmental disorder, X-linked, syndromic, Pilorge type (OMIM:301076, 1/2)
- GPR179 (G protein-coupled receptor 179): congenital stationary night blindness 1E (OMIM:614565, 2/7)
- GZF1 (GDNF inducible zinc finger protein 1): joint laxity, short stature, and myopia (OMIM:617662, 5/5)
- HCCS (holocytochrome c synthase): linear skin defects with multiple congenital anomalies 1 (OMIM:309801, 1/11)
- HERC1 (HECT and RLD domain containing E3 ubiquitin protein ligase family member 1): Megalencephaly-severe kyphoscoliosis-overgrowth syndrome (ORPHA:457359, occasional)
- HS6ST2 (heparan sulfate 6-O-sulfotransferase 2): Paganini-Miozzo syndrome (OMIM:301025, 2/2)
- HYAL2 (hyaluronidase 2): Muggenthaler-Chowdhury-Chioza syndrome (OMIM:621063, 6/7)
- IPO8 (importin 8): VISS syndrome (OMIM:619472, 7/12)
- IRX5 (iroquois homeobox 5): craniofacial dysplasia - osteopenia syndrome (OMIM:611174, 3/4)
- ITGAV (integrin subunit alpha V): immune dysregulation, neurodevelopmental defects, and colitis (OMIM:621375, 1/2)
- KAT5 (lysine acetyltransferase 5): neurodevelopmental disorder with dysmorphic facies, sleep disturbance, and brain abnormalities (OMIM:619103, 1/3)
- KDM6B (lysine demethylase 6B): neurodevelopmental disorder with coarse facies and mild distal skeletal abnormalities (OMIM:618505, 1/1)
- LAMB2 (laminin subunit beta 2): Pierson syndrome (OMIM:609049, 1/4)
- LOXL3 (lysyl oxidase like 3): myopia 28, autosomal recessive (OMIM:619781, 3/3); Autosomal recessive Stickler syndrome (ORPHA:250984, very frequent)
- LRIT3 (leucine rich repeat, Ig-like and transmembrane domains 3): congenital stationary night blindness 1F (OMIM:615058, 2/2)
- LRP2 (LDL receptor related protein 2): Donnai-Barrow syndrome (OMIM:222448, 18/18)
- LRPAP1 (LDL receptor related protein associated protein 1): myopia 23, autosomal recessive (OMIM:615431)
- LTBP2 (latent transforming growth factor beta binding protein 2): Weill-Marchesani syndrome (ORPHA:3449, very frequent); Weill-Marchesani syndrome 3 (OMIM:614819, 3/12)
- MAF (MAF bZIP transcription factor): cataract 21 multiple types (OMIM:610202, 1/10)
- MANF (mesencephalic astrocyte derived neurotrophic factor): diabetes, deafness, developmental delay, and short stature syndrome (OMIM:620651, 1/2)
- MFSD8 (major facilitator superfamily domain containing 8): macular dystrophy with central cone involvement (OMIM:616170, 3/6)
- MSL2 (MSL complex subunit 2): Karayol-Borroto-Haghshenas neurodevelopmental syndrome (OMIM:620985, 1/1)
- MYOC (myocilin): Juvenile glaucoma (ORPHA:98977, occasional)
- NDP (norrin cystine knot growth factor NDP): exudative vitreoretinopathy 2, X-linked (OMIM:305390, 1/4)
- NDUFB11 (NADH:ubiquinone oxidoreductase subunit B11): linear skin defects with multiple congenital anomalies 1 (OMIM:309801, 1/11)
- NFIX (nuclear factor I X): Marshall-Smith syndrome (OMIM:602535, 3/9)
- NHEJ1 (non-homologous end joining factor 1): Microphthalmia/Coloboma 13 (OMIM:620968, 3/3)
- NMNAT1 (nicotinamide nucleotide adenylyltransferase 1): spondyloepiphyseal dysplasia, sensorineural hearing loss, impaired intellectual development, and leber congenital amaurosis (OMIM:619260, 1/3)
- NYX (nyctalopin): congenital stationary night blindness 1A (OMIM:310500, 4/5)
- P3H2 (prolyl 3-hydroxylase 2): myopia, high, with cataract and vitreoretinal degeneration (OMIM:614292, 9/11)
- P4HA2 (prolyl 4-hydroxylase subunit alpha 2): myopia 25, autosomal dominant (OMIM:617238, 6/6)
- PAK2 (p21 (RAC1) activated kinase 2): Knobloch syndrome 2 (OMIM:618458, 2/2)
- PAX2 (paired box 2): renal coloboma syndrome (OMIM:120330, 3/4)
- PDE6H (phosphodiesterase 6H): achromatopsia 6 (OMIM:610024, 3/3)
- PNPLA6 (patatin like domain 6, lysophospholipase): Oliver-McFarlane syndrome (OMIM:275400, 1/1)
- POC1B (POC1 centriolar protein B): cone-rod dystrophy 20 (OMIM:615973, 1/4)
- POLR3B (RNA polymerase III subunit B): leukodystrophy, hypomyelinating, 8, with or without oligodontia and/or hypogonadotropic hypogonadism (OMIM:614381, 1/1)
- POMGNT1 (protein O-linked mannose N-acetylglucosaminyltransferase 1 (beta 1,2-)): autosomal recessive limb-girdle muscular dystrophy type 2O (OMIM:613157, 1/1)
- PPOX (protoporphyrinogen oxidase): variegate porphyria, childhood-onset (OMIM:620483, 1/1)
- PRDM5 (PR/SET domain 5): Brittle cornea syndrome (ORPHA:90354, frequent)
- PRIMPOL (primase and DNA directed polymerase): myopia 22, autosomal dominant (OMIM:615420, 8/8)
- PTBP1 (polypyrimidine tract binding protein 1): STAD syndrome (OMIM:621495, 1/6)
- RAB28 (RAB28, member RAS oncogene family): cone-rod dystrophy 18 (OMIM:615374, 4/4)
- RECQL4 (RecQ like helicase 4): Baller-Gerold syndrome (OMIM:218600, 1/6)
- RIN2 (Ras and Rab interactor 2): RIN2 syndrome (ORPHA:217335, occasional); RIN2 syndrome (OMIM:613075, 1/3)
- RP2 (RP2 activator of ARL3 GTPase): retinitis pigmentosa 2 (OMIM:312600, 11/19)
- RPGR (retinitis pigmentosa GTPase regulator): retinitis pigmentosa 3 (OMIM:300029, 2/5)
- RPL10 (ribosomal protein L10): intellectual developmental disorder, X-linked, syndromic 35 (OMIM:300998, 1/4)
- SCO2 (synthesis of cytochrome C oxidase 2): myopia 6 (OMIM:608908, 6/6)
- SLC39A5 (solute carrier family 39 member 5): myopia 24, autosomal dominant (OMIM:615946, 5/5)
- SLITRK6 (SLIT and NTRK like family member 6): high myopia-sensorineural deafness syndrome (OMIM:221200, 7/7)
- SMS (spermine synthase): X-linked intellectual disability, Snyder type (ORPHA:3063, very rare); intellectual developmental disorder, X-linked, syndromic, Snyder-Robinson type (OMIM:309583)
- TBC1D24 (TBC1 domain family member 24): DOORS syndrome (OMIM:220500)
- TBC1D32 (TBC1 domain family member 32): retinitis pigmentosa 100 (OMIM:621280, 1/3)
- TGFBI (transforming growth factor beta induced): Lattice corneal dystrophy type I (ORPHA:98964, occasional)
- TMEM216 (transmembrane protein 216): retinitis pigmentosa 98 (OMIM:620996, 2/2)
- TTC8 (tetratricopeptide repeat domain 8): retinitis pigmentosa 51 (OMIM:613464)
- TTLL5 (tubulin tyrosine ligase like 5): cone-rod dystrophy 19 (OMIM:615860, 2/5)
- TTR (transthyretin): amyloidosis, hereditary systemic 1 (OMIM:105210, 1/4)
- UBAP1L (ubiquitin associated protein 1 like): Zeitz-Han retinal dystrophy (OMIM:621558, 7/7)
- VPS50 (VPS50 subunit of EARP/GARPII complex): neurodevelopmental disorder with microcephaly, seizures, and neonatal cholestasis (OMIM:619685, 1/2)
- ZFX (zinc finger protein X-linked): intellectual developmental disorder, X-linked, syndromic 37 (OMIM:301118, 1/18)
- ZNF408 (zinc finger protein 408): retinitis pigmentosa 72 (OMIM:616469, 1/3)
- ZNF469 (zinc finger protein 469): Brittle cornea syndrome (ORPHA:90354, frequent)
- ZNF644 (zinc finger protein 644): myopia 21, autosomal dominant (OMIM:614167, 10/10)

Genes in whose patients this phenotype was looked for and not seen (3):
- CRYAB (crystallin alpha B): cataract 16 multiple types (OMIM:613763, 0/16)
- IDH3G (isocitrate dehydrogenase (NAD(+)) 3 non-catalytic subunit gamma): retinitis pigmentosa 99 (OMIM:301148, 0/5)
- PPP2R5C (protein phosphatase 2 regulatory subunit B'gamma): Houge-Janssens syndrome 4 (OMIM:621185, 0/2)
